negative regulation of neurogenesis
Canis lupus familiaris, Gene Ontology annotations

Any process that stops, prevents, or reduces the frequency, rate or extent of neurogenesis, the generation of cells within the nervous system.

Identifier: GO:0050768
Synonyms: down regulation of neurogenesis; down-regulation of neurogenesis; downregulation of neurogenesis
Parent terms: is a negative regulation of cell development; is a regulation of neurogenesis; is a negative regulation of nervous system development
Regulates: negatively regulates neurogenesis
Child terms with annotated genes: negative regulation of gliogenesis (10); negative regulation of axonogenesis (13); negative regulation of dendrite morphogenesis (2)
Aspect: biological process
Evidence codes: IEA electronic annotation

Genes annotated directly: involved in, IEA (13):
B2M WNT3A ARHGEF2 NOTCH1 SORL1 TRIM11 HOOK3 PCM1 CTNNB1 IGDCC4 APPL2 LHX2 PRTG

Further genes annotated to more specific terms (24):
- DAAM2 (dishevelled associated activator of morphogenesis 2)
- MAP2 (microtubule associated protein 2)
- DIP2B (disco interacting protein 2 homolog B)
- PTPRS (protein tyrosine phosphatase receptor type S)
- RAPGEF2 (Rap guanine nucleotide exchange factor 2)
- MT-III (transcription initiation factor TFIID subunit 4)
- GDI1 (GDP dissociation inhibitor 1)
- NOG (noggin)
- EPHA7 (EPH receptor A7)
- RTN4 (reticulon 4)
- DPYSL5 (dihydropyrimidinase like 5)
- CDKL3 (cyclin dependent kinase like 3)
- ULK1 (unc-51 like autophagy activating kinase 1)
- ATOH1 (atonal bHLH transcription factor 1)
- NR1D1 (nuclear receptor subfamily 1 group D member 1)
- SEMA3G (semaphorin 3G)
- F2 (coagulation factor II, thrombin)
- ULK2 (unc-51 like autophagy activating kinase 2)
- HES5 (hes family bHLH transcription factor 5)
- SOX11 (SRY-box transcription factor 11)
- TMEM98 (transmembrane protein 98)
- CNTFR (ciliary neurotrophic factor receptor)
- LRP4 (LDL receptor related protein 4)
- EFNB3 (ephrin B3)
